Organism: Mus musculus
Source: MSigDB 2026.2.Mm, Mammalian Phenotype Ontology

Members (8):
Alk, Trp73, Six6, Wdr11, Vegfa, Chd7, Sh2d3c, Olfm1

Gene set: MP_ABNORMAL_GONADOTROPIN_RELEASING_HORMONE_NEURON_MORPHOLOGY
any structural anomaly of the neuroendocrine cell that secretes gonadotropin-releasing hormone (GnRH)
Exact source: MP:0014589
